Set: GOBP_MALATE_METABOLIC_PROCESS
Species: Mus musculus
Database: MSigDB 2026.2.Mm, GO biological process
Description: malate metabolic process
Exact source: GO:0006108

Members (9):
Fh1, D2hgdh, Mdh1, Sucla2, Me3, Mdh2, Mdh1b, Me1, Suclg1
